MXD1 (MAX dimerization protein 1)
Homo sapiens, ChEA3 tissue library, muscle

Content: genes co-expressed with the factor in samples of this tissue

Co-expressed genes (300):
LCP2, CLEC4D, MTCO2P5, NAMPT, CEACAM3, RBMS1P1, AC008984.7, LIPN, SAMSN1, VMP1, MTND4P22, CCNG1P1, MTND5P24, ADAM8, CLEC5A, EIF4EP1, RP11-470B22.1, SLED1, IRAK3, RP11-274J7.3, MTND4LP12, MTCO3P5, PROK2, RP11-354B3.1, ITGAX,
ALOX5, TNFSF8, NABP1, RP11-925D8.3, ADGRG3, MTND5P32, NLRP3, RP1-179N16.3, SPATA20P1, MTCYBP23, AQP9, IL18RAP, APOBEC3A, AK3P5, MGAM, CSF3R, GPR84, RP11-117N2.2, PLEK, RP11-114M5.1, ADGRE1, FPR2, MTND3P12, RAD17P2, LILRB3,
MTCO3P23, PIK3R5, SIGLEC5, RP11-712L6.8, ABC7-481722F1.1, MCL1, SLA, RP1-261D10.1, C5orf58, CD300E, SORL1, FGR, MCTP2, MTND6P11, PTTG1P1, GCNT7, FAM157A, SLC11A1, TLR1, PLSCR2, CTD-2036J7.1, FDPSP3, RUBCNL, RP1-168P16.3, HCK,
MTND3P9, CR1, AMZ2P2, OSM, TPRKBP2, RP11-792A8.3, RP11-486B10.4, TREM1, CD53, TLR2, PHLDB2, GPR132, GK, RP1-229K20.9, GPR141, CRISPLD2, HDC, LILRB2, CTC-312O10.2, IL1R2, IL1RN, BCL2A1, IL18R1, MTCYBP11, RNF149,
SLAMF1, PTPRC, CYTIP, CHD1, CTC-527H23.1, SELL, AC079753.4, RPS20P31, VNN2, RP1-229K20.8, RP11-420A21.1, MAP3K8, HK3, RP1-229K20.5, RP11-182I10.2, AC016549.1, MTND6P15, TLR8, IFNK, RP11-753B7.2, ACOD1, RESF1, GTSF1, RP11-668G10.2, NCF2,
TREML4, LRRTM2, PTPRE, MYO1G, HAL, SLC25A37, AC005477.1, RP11-473O4.1, PEBP1P3, RPS20P15, TREML5P, HCLS1, TNFAIP3, CYP4F3, GPCPD1, RPS16P5, FPR1, SUMO2P8, RP11-225N10.3, NOD2, S1PR3, CTD-3093B17.2, NEBL, CXCR1, RNF175,
PIK3AP1, NCKAP1L, APOBR, ARL5AP2, RP11-631M6.3, FCF1P5, GLIS3, RP11-120K18.3, MARK2P8, RP11-3K24.2, GLULP5, ADAMTS4, JAK3, SDCBPP1, RPS12P24, PP2D1, CXCR2, SIRPB2, FCAR, VNN3P, KLF6, SPMIP2, JAML, MMP25, BEST1,
CD55, SMCHD1, OR2B11, RP11-3K24.3, MMP19, MCEMP1, ARHGAP26, RP11-157L3.11, C5AR1, ADAMTS9, LPP, TRAF3IP3, TATDN1P1, RP11-351O1.4, SPATA13, S100A9, MAPK6P3, FOSL2, PIM1, RP11-206L10.2, RP11-676B18.2, CST7, RP11-629O1.3, SMG1P3, PI15,
NFATC2, FGD3, ZNF415P1, PPP1R15B, CSNK1A1L, RPL35AP32, RP11-2H8.4, BRD7P4, IKZF1, SHOC1, GOLGA5P1, DENND3, RP1-21O18.3, RP3-415N12.1, PADI4, LILRA6, S100A8, RPS15AP16, CEACAM4, CYTH4, RPL21P123, VNN1, NFKB1, LCP1, TBXAS1,
GCNT1P3, MTND5P2, RP11-391L3.5, ITGAM, RP11-384A12.1, BLZF2P, EVI2B, SMG1, KDM6B, MUC21, NCF4, BIRC3, SUSD6, MYO1F, ISG20, S100A12, IRF1, TNC, OR7E162P, LYN, PELI1, FYB1, SIGLEC9, RP11-613M10.9, AC092881.1,
TRIB1, LYST, CCNJP2, RP11-462B18.1, ARAP2, TNFRSF1B, RP11-34P13.16, RPS20P22, FCER1G, AC002543.2, SIRPB1, TREML2, DAPP1, BIN2, NLRC4, ARG1, ETS2, VAV1, GCH1, IL33R, RP11-122C5.2, ZEB2, JMJD1C, TRPM2, IL4R,
NFAT5, CDK17, CLEC4E, THBS1, RP11-90O23.1, C9orf72, AP000769.1, SAT1, RP11-74D7.1, CDH19, PIK3CG, CCL4, TNFSF14, ZNF442, RGS18, NBEAL2, CD177, PIM2, UGT1A7, LILRA5, OLR1, RP11-345I18.4, RP1-136J15.1, AL596220.1, RPL23AP23
